Disease: adult Krabbe disease
Species: Homo sapiens
Database: GenCC gene-disease validity submissions
Identifier: MONDO:0016091

Genes (1):
- GALC (galactosylceramidase): supportive (autosomal recessive, Orphanet) PMID:20301416 PMID:23319190
